Organism: Sus scrofa
Source: Gene Ontology annotations
Aspect: biological process
Evidence codes: IEA electronic annotation

Genes annotated directly (3):
- CCN3 (cellular communication network factor 3): involved in, IEA
- DUSP1 (dual specificity phosphatase 1): involved in, IEA
- NBL1 (NBL1, DAN family BMP antagonist): involved in, IEA

GO term: negative regulation of monocyte chemotaxis
Any process that decreases the frequency, rate, or extent of monocyte chemotaxis.
Identifier: GO:0090027
Parent terms: is a negative regulation of leukocyte chemotaxis; is a negative regulation of mononuclear cell migration; is a regulation of monocyte chemotaxis
Regulates: negatively regulates monocyte chemotaxis
